TCTN2
Homo sapiens, miEAA, miRTarBase mature

microRNAs (35):
hsa-miR-5186, hsa-miR-4433a-3p, hsa-miR-6799-5p, hsa-miR-3926, hsa-miR-2278, hsa-miR-26b-5p, hsa-miR-6780a-5p, hsa-miR-6779-5p, hsa-miR-6785-5p, hsa-miR-4756-3p, hsa-miR-6883-5p, hsa-miR-3190-5p, hsa-miR-3689b-3p, hsa-miR-1910-3p, hsa-miR-30c-2-3p, hsa-miR-650, hsa-miR-887-5p, hsa-miR-3612, hsa-miR-455-3p, hsa-miR-149-3p, hsa-miR-4768-3p, hsa-miR-548s, hsa-miR-30c-1-3p, hsa-miR-6516-5p, hsa-miR-6511a-5p,
hsa-miR-3689a-3p, hsa-miR-6788-5p, hsa-miR-30b-3p, hsa-miR-7106-5p, hsa-miR-1827, hsa-miR-4728-5p, hsa-miR-3689c, hsa-miR-4537, hsa-miR-6499-3p, hsa-miR-1273h-5p
